GO term: calcineurin-mediated signaling
Species: Nakaseomyces glabratus CBS 138
Database: Gene Ontology annotations
Description: Any intracellular signal transduction in which the signal is passed on within the cell by activation of a transcription factor as a consequence of dephosphorylation by Ca(2+)-activated calcineurin. The process begins with calcium-dependent activation of the phosphatase calcineurin. Calcineurin is a calcium- and calmodulin-dependent serine/threonine protein phosphatase with a conserved function in eukaryotic species from yeast to humans. In yeast and fungi, calcineurin regulates stress signaling and cell cycle, and sporulation and virulence in pathogenic fungi. In metazoans, calcineurin is involved in cell commitment, organogenesis and organ development and immune function of T-lymphocytes. By a conserved mechanism, calcineurin phosphatase activates fungal Crz1 and mammalian NFATc by dephosphorylation and translocation of these transcription factors to the nucleus to regulate gene expression.
Identifier: GO:0097720
Synonyms: calcineurin-mediated signalling
Parent terms: is a calcium-mediated signaling
Aspect: biological process
Evidence codes: IEA electronic annotation

Genes annotated directly (2):
- CAGL0E05940g: acts upstream of or within, IEA
- CNA1: acts upstream of or within, IEA
